Organism: Homo sapiens
Source: Harmonizome dataset TISSUES Text-mining Tissue Protein Expression Evidence Scores
Set type: tissue
Association: protein-tissue associations from automated text-mining of biomedical literature
Measurement: association by text-mining

Genes (2808):
GAST, ATP4A, ATP12A, GHRL, SST, DNAH8, CBLIF, HRH2, CCK, GHSR, MLN, HDC, MUC5B, CSN1S1, TFF2, GCG, INS, GRP, PGC, MUC6, CCKBR, CHGA, PTGS2, MUC2, TP53,
PLN, TFF1, PPY, SOD2, CDX2, MBOAT4, ATP2A2, ALB, PGA3, PGA4, TAC1, GKN2, CALCA, CAT, LEP, CD79A, ADH7, CCKAR, CXCL8, PYY, VIP, MPO, RGMA, RUNX3, GKN1,
CDH1, NTS, PTGS1, IL1B, KIT, ALPP, ALPG, ALPL, CTSE, MGAM, PCNA, MUC1, CD34, MLH1, LYZ, PDGFRA, GSTA2, GSTA3, NPY, GSTA1, GSTA4, ODC1, BAX, GIP, CASP3,
GPX5, GPX4, GPX1, SLN, EGFR, ATP2A1, TNF, TFF3, MLNR, KRT20, NPS, KRT7, MALT1, PNLIP, TRH, ERBB2, ATP11A, CLDN18, AFP, CD4, ALDH3A1, HRAS, IGF1, CCND1, GAL,
CSN3, POMC, CDKN2A, MSH2, ENO2, HSPA4, FOS, MEN1, AMY2A, HTR3A, SHH, BCL10, KNG1, ACP3, LCT, BIRC3, AKT1, A4GNT, ATP2A3, SYP, GOT2, LAP3, LGR5, CALM1, DECR1,
CALM3, CALM2, PIGY, PTPN11, TRPV1, PTGDS, CRNN, TG, ALDH2, GPR39, EZR, KRAS, SRC, MET, GHRH, KCNE2, GOT1, GH1, CDX1, KCNQ1, PPP1R10, SLC18A2, TRDN, ELP1, TEF,
SMUG1, LTF, CASQ2, CAPN8, RYR1, LGALS7, FHIT, PLA2G1B, SPAG7, FGFR2, JUN, EPGN, ADH4, TGFB1, NMU, ATP4B, CA2, AGRP, CTSD, ANO1, NRAS, NOCT, HSPD1, CASQ1, NOS3,
GSR, BIRC5, MUC4, IAPP, NQO1, GUCY2C, AQP4, APLNR, ACTG1, SSTR2, BCHE, RAB3D, GGT1, MMP2, EDN1, MMP7, CASP8, SMAD4, ABO, BARX1, NOD1, ACHE, CAPN9, LEPR, ADH1B,
NPR1, NUCB2, CD68, ACTB, MMP9, CDKN1A, CD44, SLC7A5P2, TACR2, VEGFA, NLE1, TF, TLR4, GUSB, GAPDH, ADH1A, TSPO, CLDN4, MUC3A, HP, PTEN, HPR, SP6, BHLHA15, ADCYAP1,
GLB1, FASLG, HBEGF, CHAT, ICAM1, CD5, STAT3, BCL2, NKX2-1, FTH1, NOS1, ANXA5, CASP9, FTL, DNTT, PTGER4, PER2, PER1, PGF, ACE, AREG, SLC5A5, HNF4A, PER3, ADH6,
DNMT1, TCN1, MUC13, SLC26A7, CLEC10A, CRH, RNASEH2A, PPARG, NFKBIA, TGFBR2, HPGDS, MSH6, PMS2, SP9, MKI67, IL6, CLPS, SLC8A1, CTSS, IFITM1, TACR1, CALD1, CLEC3A, NT5E, CLEC2B,
NOS2, FOXL1, CHIA, PTGIR, CDH17, F2RL1, LALBA, FGF2, CHRFAM7A, PTH, TPO, GPR146, SSTR1, SCD, CARTPT, CYP2C19, GLI1, MNX1, PSCA, ADM, AICDA, BCL2L1, TERT, SOX2, DCLK1,
BBS2, GSTP1, F2, FN1, PLAU, MGAT5, ACRV1, ESR1, ALOX5, CHPF, IL1RN, TLR2, SLC26A9, GLUL, HPGD, PPP1R17, PCLAF, HRH1, SMOX, ATP2C1, MYLK, TH, CYP2B6, GPR107, SPINK1,
CLDN7, NKX6-3, OLFM4, FGF7, A4GALT, F8, CASR, HCRT, PTGES, IL10, GNAT3, NCAM1, ITPR3, SRPX2, RYR2, KRT8, GLP2R, CLDN3, GJB1, EDN3, GGT2P, AQP3, MED15, NPPC, CTSC,
PDYN, GALNT12, GHR, REXO1L1P, PTCH1, B2M, CYP1A1, CYP2E1, HMOX1, ANPEP, CRP, LGALS14, SSTR3, VSIG1, FASN, IGFBP3, SORD, CA9, ADCY2, DNMT3B, MTHFD1L, MUC7, LOX, TXN, HSP90AA1,
ITLN2, PARP1, ITPR1, HNMT, CD74, CDKN1B, IL2, MUC17, CP, MGP, GLS2, IQGAP2, CBS, RAB25, CALR, GLP1R, CALB2, ZNF135, IHH, CA3, FOXP3, BCL6, IFNA1, TREH, TLR5,
TTR, ADH5, G6PC1, PKM, HBA2, PIMREG, CDK2, SCG5, FUT2, HRH3, TYMS, NBPF10, TNFSF10, OCLN, IL4, DAPK1, EDNRA, SLC16A1, PIP, CYP3A4, FAM107B, NPPA, B3GAT1, MDM2, UCN,
CCNB1, PIGH, HTR4, HIF1A, AGL, GML, B4GALNT2, GSS, PYGM, AVP, B3GAT2, CHFR, DDC, TPM1, LGALS2, SCTR, TOX, MLX, TRPC7, IGHV1-2, CLDN1, GATA4, PYGB, PNOC, PYGL,
FUT4, OR6C1, FGD1, SI, AMER1, MAL, CA5A, PMS1, GLS, CA12, UGT1A1, CSNK1G3, PCSK9, NMB, HSF1, KIR2DL3, BMP4, GIPC2, FGF10, GATA6, SSTR5, LGALS1, GSDMA, GSTM2, GJA1,
EGR1, IL1A, PTPN3, CTNNB1, DLK1, HBA1, GALNT18, NF1, VGF, LORICRIN, AOX1, PPIG, CDK4, UGT1A7, SP1, PHB2, MDH2, ITGA2, KRT18, SLC39A11, ZDHHC14, SCN10A, INSRR, VIPR2, GALR1,
UGT1A5, FOXP1, MTOR, MMP1, CDC25C, MDH1, IKZF3, ADA, TMEM68, TKT, CMA1, CALB1, BMPR1A, IGF1R, PGLS, CA6, EPCAM, F2R, PTPRC, KEAP1, SH3BP5, UGT1A3, CD19, SLC4A2, TJP1,
EBF3, RAB11A, UGT1A10, ATP2B1, NOTCH1, CHGB, KIR2DL1, HLA-DRB1, UGT1A8, PLG, CDC42, ZNF559, RAC3, NPBWR1, PIM3, HSP90B1, FFAR4, RAC1, RAB2A, HK1, SPARC, GPR83, FCGBP, OMD, PDLIM7,
IQGAP1, MSH3, HFE, ERBB3, CARD17P, EIF2AK3, CNR1, SLC16A7, PC, NR1H4, PRL, RAB11B, FOXM1, GAD2, AGA, NR1I2, SHC2, SIX2, FRY, RSPO1, POLG2, CYP1A2, TCN2, GSTM1, KLK1,
ATM, UGT1A4, PGLYRP4, NBPF15, BCAT2, EZH2, F3, SLC4A4, TCF4, SFTPD, ADSL, ALLC, IGF2, GART, TYMP, PTHLH, NPW, CBL, TOB1, SFRP5, KLF4, TRIM50, TAS2R1, HADHA, ZHX2,
RASSF1, IGFBP6, REN, CSN2, CD86, DSP, HAND2, AMD1, SRF, SCGB2A2, MAPK8, AQP8, CFTR, VEGFC, CA7, SLC26A3, LRP5, GALNT5, S100A6, NEK8, OGDH, CHRM3, CYP2S1, SLC16A4, TFRC,
STK36, MIB1, AQP5, MCM8, GCGR, TPRA1, IL17A, MYO15B, RB1, ABCB1, HIP1R, BCL2L12, CYP2A6, CANX, DPP4, CTSB, ACO2, BCL2L11, GRPR, CEL, PHYH, SLC35A2, PPARA, GANAB, P4HTM,
OAT, PGLYRP1, PLAAT1, STX7, SNED1, MIF, PDSS1, HSPB7, ATF4, SLC16A3, MMP3, FLT1, FFAR2, CD82, XBP1, SKP2, G6PD, CTSL, DSG2, HAMP, LPO, APC, B3GNT6, AACS, CHIT1,
GNA15, CEACAM6, GPR160, LXN, LARS1, TYRO3, ANXA10, TXNDC5, HSD17B6, FUT3, MAPK3, MAST2, PTK7, TACR3, ALDH1A1, PRTN3, GNA11, DMBT1, FABP6, HNF1A, IGF2R, AQP2, TLR9, RDX, ARF3,
COPS7A, PIDD1, COMMD5, NKX3-2, MIR185, UGT1A9, GRB2, SELP, NKX2-5, CD22, ZG16, RPRM, TMPRSS15, TRPA1, HSPA5, MME, TES, NGF, CNN1, IFITM2, TIMP2, WWOX, CDH2, RNASE2CP, ELANE,
TNS1, DBH, HMGA2, STIM1, HTR1A, CA5B, PROM1, LBR, NT5C2, VCL, CGB7, CCL2, BPIFA1, SLPI, B4GALNT3, CGB5, PKP1, STC1, CA1, TPD52, ALK, PGR, CA13, HSD11B2, FSCN1,
SERPINA1, DAP, AIRE, UBQLN3, S100P, CTSW, PDCD2, PIK3CA, TPM3, NELFCD, PIGR, CORT, APEH, ATP8A1, CTH, KCNE3, AHSA1, DRAM2, ITGAM, ADAM17, SERPINB1, MADCAM1, S100A9, POT1, CA8,
AGR2, STX3, OCM2, MMUT, NAA50, PCYOX1L, ISOC2, CCNE1, NOX1, PSMB1, TMEM207, STK11, BLOC1S4, CGB3, ISX, OCM, CD55, CA14, TNC, TNFRSF10A, CGB8, A1BG, EDC3, CPA6, RET,
ASMT, BSG, TICAM2, SERPINB2, CCL20, CGA, DEFB104B, CHEK1, MIR21, H3-7, APP, MSN, RAB1B, WAPL, ZIK1, TARS1, H3-3B, H3-3A, FGF1, KPRP, PLA2G2A, FEN1, ECE1, DPYD, IDH2,
SLC2A1, ZNF213, CAV1, SLC17A5, TBX1, CTRL, GDA, SAA1, RPL6, MB, FPR3, ADAM28, GCNT3, ZEB1, OR6B1, LGALS3, FZD1, SGPL1, PKLR, ATP2C2, MMP11, TOP1, CNOT2, DUOXA2, RAB43,
VDAC1, ARPP21, GCNT1, VCAM1, SDHB, HBD, OTC, OGG1, TIA1, LGALS3BP, NEUROG3, IGHV3-30, CA4, AXIN1, CXCL14, PDE4A, OPRM1, NFKB1, ANXA1, HPSE, AIFM1, KRT5, MAP3K7, PLAUR, SELE,
TAS2R7, TATDN2, HLA-A, RHOB, S100A4, CCL3, GPX3, TFPI, MUC16, NSF, PPP1R14A, TGFA, BRCA1, LGALS4, CKMT2, CRHR1, HMOX2, MUC21, NAGK, SLC5A7, MDK, HSPA1A, TBXA2R, ACTA1, HAND1,
SMAD7, APOB, UCN2, SIX1, PROS1, LDHA, CCDC134, LRBA, ATF6, CDA, DYM, GCNT4, CYB5A, FZD3, UCP2, HCRTR1, CTSZ, FXYD3, TIMP1, GANC, INSR, FUT1, HRC, KLK12, TAS2R9,
ESAM, CFB, ANK1, RECK, SUFU, RER1, AMIGO1, ASPH, BECN1, THY1, FOXA3, HRNR, SSTR4, TNFRSF1A, KIF27, REG4, SCARF2, LGR6, NOXO1, UCHL3, GNRH1, UCP1, ARRDC4, PCSK1, PGLYRP2,
HSPA8, HDAC4, SELL, PPP1R14D, OR2D2, USP9X, GABBR1, CLNK, RAP2B, PGRMC1, SLC6A7, CELA2A, BCO2, JRK, ARID1A, DNASE1, SAR1A, KCNE1, BTC, GZMB, FABP1, KLHL41, ARID3C, HNF1B, SLC60A2,
FBXO47, MYC, UBD, LPL, NOL3, MC4R, NAP1L5, B4GALNT1, THRSP, SMAD2, MGAT1, LIPA, PARL, CTNND1, ZNF177, CEACAM1, MARK2, TIMP3, MN1, TNFSF13B, GNAS, IRF6, CDK6, UAP1, PIGZ,
ATP13A5, NBPF8, FER1L4, CYP2D6, SLC24A1, FOXP2, SOCS5, HLA-C, LBP, VAMP2, DUOX2, TGFBR1, HSD17B1P1, KITLG, CR1, SULT1C2, SLC8B1, SLC35C1, SLC26A6, CLIC5, MFGE8, SCGB2A1, SP8, HAUS1, LIPF,
GSC2, FZD10, DDIT3, EPB41, NFE2L2, MMP23B, CSTA, NGFR, WNT6, KLK13, KLK11, IGFBP1, LDHB, CAMP, CXCL13, SPRYD4, PPP1R9A, FAF1, SLC5A12, FURIN, FAM107A, CLCA1, PGM1, MPIG6B, PGLYRP3,
NR3C1, GALNT10, SLC12A6, LGALS7B, XPA, AKT2, IGHA1, TP53INP1, S100A1, GPA33, ARHGEF12, CLDN6, LAX1, EXOSC9, DGCR6L, MAPT, S100A7, PEBP1, BCAT1, BMI1, HTRA2, DEFB4A, CRYAB, CD59, TAS2R3,
ZEB2, ADRA2B, GPBAR1, PTGFR, ELAVL3, ALPI, BMP2, PAX4, ADRB3, SLC71A1, GPC3, HHIP, GSK3B, MMD, BRCA2, MLH3, WNT5A, WDFY2, PRKG2, RAC2, PPT1, FADD, ZBTB8A, KCNJ10, TRAPPC2L,
SDHA, CFLAR, SLC5A8, RRH, CYP1B1, DNM2, SLC14A1, ISL1, KCNK6, GALR3, ZBTB2, TPP1, MYD88, IARS1, AMBP, QDPR, CYP4B1, POR, MT2A, CYGB, KRT86, STAT1, TAGLN, HLA-B, RHBDL1,
GIT1, EFL1, CHCHD4, KLHL17, MMP14, MECOM, NPY1R, RNF34, FGF4, B3GNT4, ABHD14A, MACROH2A1, DZIP1, DEFB1, HAX1, SLC15A1, DSG1, CPB1, GPX2, MCM2, MSMB, CPA3, EIF4A3, TNFRSF8, LPCAT4,
ADAM10, XDH, P2RX3, TAS2R13, JUP, STARD3, MTHFR, TMBIM6, IGFBP2, GPD1L, CSF2, SULT2B1, GH2, VIPR1, DZIP1L, CCND3, SPP1, RASAL1, KLF10, POMP, PLS1, BRS3, MOSPD1, EBF1, HBB,
ZNF141, CXCL1, MCOLN1, SDCBP, PBLD, KIF7, GSDMB, SRL, ILK, EIF3K, AASDHPPT, LEFTY2, TUBE1, PLD2, ENTPD1, NDUFAB1, AHR, LRPPRC, SMAD3, TM9SF3, OR1G1, CASP10, EBF2, TRPM5, OPRL1,
CD9, PPAN, XIAP, FXYD1, PROK2, CREB1, PHF20, STAT6, APOA2, ADGRB1, PTOV1, LAMP1, ADGRD1, AKR1B1, GAA, VWF, CLDN9, CCL13, BTNL2, BDH1, GAN, GAB2, CPE, PTPA, PRR13,
EXTL3, LMAN2, ALDH3A2, CD63, PTPRZ1, PRF1, REG3A, S100A2, GALR2, JCHAIN, SMO, POLR1H, NAIF1, RPL23, ADAM20, MIR191, PTBP3, MEX3D, IL32, TMC1, LOC102724852, ARHGEF6, RUFY3, CALN1, SAPCD2,
KLF8, CENPH, EIF5A2, RILP, SRI, TRPM7, SLC9A4, LMO7, CCN1, TMEM97, OPRD1, FNDC1, CTTN, CDC25B, TKTL1, MIR146A, CIAPIN1, TNFAIP1, BOP1, PIRT, ZNF664, ZNF267, MIR107, CDK1, VOPP1,
PAK1, RPS13, DRAM1, ATP1B1, KCNA6, ROCK1P1, RPL15, BIRC7, TST, WTAP, ISM1, ACAT1, CIP2A, JAK2, NDRG1, DCK, ARPC2, MYCT1, PAK4, DAPK2, AKAP1, ROCK1, ABCG2, MIR181C, MIR15B,
ESM1, SCRN1, TCEAL7, PDCD2L, ETV7, CEACAM5, CDK7, FSD1, GADD45A, SLU7, MAGT1, RPS23, EIF6, GPR34, RABL2A, RABL2B, HDAC1, ZKSCAN1, ZNF2, POPDC3, USP10, SEMA3B, DIRAS3, FUT5, PFKFB4,
WFDC1, NAA30, ACIN1, MAGEE1, NNT, GPRC6A, WNT8A, ORC5, ING5, PHF10, MIR98, PTPRB, HDAC9, BBC3, ERCC1, HMCES, UMPS, EPHA2, SLC43A2, ID1, SRPX, GDF15, SIAH1, MIRLET7A3, PIGC,
WEE1, UPF1, CBX7, CIB1, PPP1R1B, RASSF10, PKN1, NDUFV2, KLF12, PEX3, AKR1C2, FAIM2, CACYBP, RBL2, LIMS1, VLDLR, MAPK14, MDGA2, WNT10A, HMGCS2, MCM7, MIR145, TSFM, MKRN1, ETFB,
LATS2, QTRT1, EIF4EBP1, KDM4B, TIAL1, RELA, NOP56, ST6GALNAC1, ASAP3, ZNF23, PCDH7, CASP7, CDIP1, RPS27, NET1, SLC35B4, GNGT1, PTPRA, REPS1, EPHX3, SLC12A7, SEMA5A, RFPL1, RAB11FIP3, CCNG2,
CMTM8, ANGPTL6, AK6, MMP17, SYT3, CLVS1, ERCC5, ZSCAN26, PXN, MIR214, CAPZA3, XRN1, ACTR3, HMGB3, WNT5B, CCT3, LIMS2, GLUD2, CXCR1, RESP18, NPR3, RPS6KB1, HTRA1, VASH2, ENO1,
FBRS, SSR4, CDK10, NDRG2, TCIM, RHOXF2, MIR25, WNT7B, PRKCG, HMGCS1, TRIP4, ZNF222, VANGL1, WNT2B, PHB1, ATP6V0A1, HGF, NOC2L, MIP, MACC1, WNT8B, RHOJ, FBXW7, FSCN3, REEP2,
BCL2L10, MIR133B, EPN3, DIABLO, ERG, FSCN2, RAB11FIP2, MMP15, KDM5A, PTGER3, ADAM9, PFDN4, PSD, GIPC1, PTGR2, WNT10B, EREG, PINX1, PDCD6IP, PIP5KL1, FRZB, NBR1, PRDX6, MIR26B, LRRC3B,
THTPA, SSR3, TRA2B, MIR221, SSR2, RHPN1, PIGG, PFKFB1, PLK1, GLUD1, KCNJ15, MIR363, NELFB, IER2, TAS1R3, H2AX, CDKL1, NKX1-1, FGF20, EEF2K, TNFRSF10B, EPHB1, MRPL12, CXXC4, ING4,
ITGB1, CXCL12, CNTN1, MLF1, KAT2B, DUT, XKR4, HAL, RARA, RGS19, CAPG, CLIC6, PTGDR, KIAA1549, REPS2, MAPK4, WNT11, S100G, DKK3, ABCC3, TRAF3IP2, GALE, SOS1, SSBP1, CHD5,
RAB23, B3GALNT1, RUNX1T1, PFKFB2, MIXL1, SLC16A13, LDOC1, IL17RC, SUN1, MIR130B, BMP1, UBASH3A, ARHGDIB, PRKD2, AKTIP, ITPR2, CXCR4, FRAT2, SETD7, ME3, GRHL2, CENPQ, CSGALNACT1, PDCD4, BCL7A,
LAMTOR3, RYR3, P4HB, BAG1, STMN1, LAMC2, EFNB1, BUB1, TPCN2, AURKA, RAB34, TIAM1, ATP1A4, OSR1, MIR17, OIP5, WNT3A, KDR, ALKBH2, SYT5, MAP1LC3B, CD164, UQCRFS1, STAG2, PRNP,
DEUP1, PRB2, USP7, HLTF, RARS1, PTPN1, NT5C3A, POLR3B, NKRF, PDSS2, PBX1, HINT1, PCCA, ST3GAL3, PDAP1, PTGES3, MIRLET7B, TSPYL5, MARK1, EPHB2, IL12RB2, SPHAR, ABCC1, FERMT2, ERP44,
TIGD1, CCSER1, APAF1, ST8SIA2, DCBLD2, PDIA2, TMX1, PTPN4, IFI27, LZTS1, KCMF1, FZD7, MTA1, SUV39H2, SERPINB5, SELENBP1, NFKBIB, ETS1, LARP7, MIR223, TP53AIP1, SPTBN5, ME2, ATE1, DDB2,
POPDC2, ESYT1, ITGB4, PASK, CCNL2, MYO5B, TSPYL4, KLK7, PAK5, CDK8, C20orf144, PKD1P6, ME1, AMIGO3, WASF2, YBX1, ALPK2, HDGF, GSDMD, DUSP26, PRDM5, NAP1L2, VKORC1L1, RAB35, BPIFB4,
GALNT3, PLK4, DNAJC5, STRAP, HMX2, ZNF10, SULF1, LASP1, CD24, TXNL1, CSTF3, CD40, SUN5, STX4, BANP, ADRM1, MPRIP, MOSPD2, VSNL1, LAMTOR5, SLC14A2, GFM2, BHLHE40, TMPRSS3, WNT3,
XAF1, NACC1, NKAIN2, ALOX12, PLAC8, PRKRA, TMEM132D, BPIFB3, DDX52, DUOX1, CNDP2, ACLY, NDUFA13, LZIC, AQP10, CLIC1, HMGCLL1, FPR2, TRIT1, MYH6, PLK2, TNKS, BHLHE41, RAPGEF5, RHBDF1,
MTFP1, HHIPL2, ARHGAP4, P3H4, WNT9B, SMARCAD1, ZNF331, YAP1, MTSS1, CHRM2, M6PR, KCNIP1, KLF6, IFT172, PKP2, AURKB, RNH1, CLUH, PKP3, CELF4, COL4A3, DEFA5, JAG1, ERAS, MCM3,
ZFP82, RASD1, GSDMC, ABCC11, TRAF6, DNM1L, IKBKB, SERPINI1, MFN2, RSRC2, CCR4, ATP2B2, SSX2IP, MIRLET7D, DDX42, RCC2, MIR192, RAD17, ARPC5L, NDST1, VEZT, TAP2, ST3GAL4, GLI2, NUCLEOLIN,
SLC5A2, SAMD4A, PPP1R12A, CACNA1S, TAOK3, MMEL1, RNF180, CLN6, MAPK9, ATF3, PUF60, APMAP, LY96, LGTN, MAP3K5, NKD2, NIT2, ATP5F1B, LIMS3, FRS2, GPR137B, FGF22, CSTB, PIEZO1, TERF1,
SPTSSB, VAMP7, FCGR2B, ZNF79, VCP, PTP4A1, WFS1, ALG6, ANXA3, XYLB, CDC25A, GGCT, LRP10, ST7L, NAGA, ARAP3, ASB14, SH3GLB1, SPTLC2, HAVCR1, PCDH10, FANCB, BPIFA2, HOXB8, RASSF7,
CORO1C, PRPS2, IER3IP1, PFKFB3, FRAT1, BTF3, GPHRB, SEMA6B, SAE1, ARFRP1, BMS1, CDC42SE1, GIN1, ACTR2, RAB1A, MTO1, SLMAP, DPYS, ATP1A1, ERN1, SCAP, ADAM29, IGFBP5, RAPGEF1, GPHRA,
PIK3R1, PCBP4, BIRC2, CITED2, CXCL5, STXBP3, CTPS1, ACACA, URGCP, CARD14, CDC73, MATN3, PTPRD, DLC1, TNRC6A, RBMS1, TRPM8, MIR212, DLX2, MIR222, DUOXA1, TMSB4X, EPHB3, MARCHF7, STX12,
PRPS1, MIR31, GRK2, SLC25A17, PSMD13, GPANK1, RPS19BP1, KCNA1, PGAP3, CPT1A, MACROD2, SNAP23, SFRP1, FBP2, DLL4, VTA1, TLR10, ITGB5, ZNRF3, ADGRG2, STARD13, ANXA2, MAP3K6, MOSPD3, CAGE1,
LIM2, ERAP1, RBBP9, IGKV1-17, MAP3K3, IL15RA, CPT1C, MYCBP, CTNNBL1, TSPAN7, FLT4, IL17C, STAM, SKA1, LMAN1, PIR, BCAS4, CMTM3, LMOD1, VIM, NAT8, SLC34A2, ADAM21, AGK, SAT1,
AQP6, EBI3, GIPC3, AQP7, POU2F1, SFN, DSTN, PYM1, FOXQ1, CAMTA1, NAALAD2, GALNT15, HTATIP2, GOSR1, KRT40, BAMBI, PSEN1, STC2, LETM1, SLC16A6, RAB26, DNAJB9, TRIM25, USP30, CDCP1,
VAV3, MPI, ENAH, RRM2, S100A11, NAA10, ZFHX3, ROCK2, EMP1, KDM2B, CREB3, MAP2K7, SUV39H1, MANEAL, ARPC5, RAB11FIP1, SLC5A11, PSPH, IL27, FPGT, TFAM, PTPRG, OXR1, HLA-DQA2, TRPV4,
SEMA6D, NONO, GPAT4, MED25, WDR72, HLA-DQA1, PPIB, CD8B, PHF19, COPE, ABCB9, SLC27A5, SLC8A2, ERCC3, CCT5, KCNB2, NCS1, TAC3, PSRC1, TRPC1, TMEM140, ASGR2, TPD52L1, NEDD9, DISP2,
HSPA14, BANF2, IMPA1, VEGFD, KCNE5, SOSTDC1, MIR215, TWSG1, NFAT5, NANOG, ZNF148, MESD, ASGR1, MTDH, PCDH19, IFT122, PLB1, LSR, MT4, NDUFA12, TREM1, ARHGEF2, FANCI, CCNH, IL24,
PMPCA, MATN4, SLC1A2, TRPC3, GABRE, IRAG1, RAI14, DERA, PNPO, CTU2, AP2B1, TNFSF14, APOH, ARF4, KCNC2, SLC12A1, RIPK4, HOXD10, LRP2, KDELR1, ORAI1, RTKN, HPCAL1, SGMS1, EPN1,
ARR3, TNFRSF25, SAG, ASS1, CHD8, NR0B1, CASP8AP2, ASB1, MT-ATP8, CHRM4, TP73, BRINP3, DAP3, ITGA5, SERPINH1, MT1X, ASIC3, SCARA5, SREBF1, NAXE, HNRNPA2B1, SLC22A5, TCAP, RDH12, SLBP,
NOMO1, EARS2, TP53BP2, EPHB6, NOL8, CREB3L2, POLR2A, FUT6, HSPG2, MIR100, TGOLN2, CLTA, NXPH4, TCHH, MTUS1, MLEC, ATP8B1, JAK1, FGF6, ZFP36L1, EHD2, SOX18, ZNF629, ZNF763, ZNF501,
NDUFA8, QRSL1, VASP, KLF5, CCN2, ZNF569, TFB2M, PAK1IP1, KCNQ4, PEX10, PRDM2, CASP6, AGER, LHCGR, EBP, BRI3, TDRD5, OPHN1, SSNA1, EIF5A, F2RL3, ERBIN, GAS2L3, KCND2, TRPC6,
ZNF44, DISP3, SGSM3, ACVR2A, DVL1, WNT2, WWTR1, VASH1, GCH1, AK3, CEBPZ, NIPSNAP3B, CAPN10, TPM4, SLC20A1, KCNJ2, KRT31, PELO, PNMA2, UBXN1, CCR6, SYNPO, RBP1, RPN1, RNASE7,
ATP5PF, FLOT2, SPINT2, IL22RA1, SRSF1, AQP12A, KNL1, AMIGO2, ALDH3B2, CRK, PLP2, LAMB2, CST2, SDC4, MAZ, SERINC5, BBX, NTHL1, ANAPC1, ADGRV1, ESD, CARD8, DNMBP, DHH, CHI3L1,
CST5, TEC, PEX19, ENOX2, IGHA2, MSLN, RGS8, STX2, RPS28, GGA3, ACR, CXCR2, ING1, NLRX1, ADAM8, NR2F1, BLVRA, REG3G, FLNC, XAB2, CLPP, DBN1, LZTFL1, IRAK1, DPP7,
FGFR1, SLC4A9, ITGA6, ENPP3, ETFA, TOP3A, STX5, RCN1, RENBP, SLC9A1, BAK1, VRK1, AHRR, COPS8, AK2, ATR, H1-10, DEFB105B, ENPP1, SNORA29, DAPK3, NDUFC2, BCO1, NOG, PTGER1,
HNRNPK, STK39, GREM1, TBX21, TRAPPC4, PLA2G4A, RHOU, TP53I3, SPHK1, MIR96, IRX1, PLA2G6, SLC1A6, OR5K1, ESRRA, SHARPIN, MUTYH, FAT1, NPTXR, RAB40C, AIMP1, DACT1, CHRDL2, TINF2, MAP4,
RAB28, EP300, LMO1, ARAP2, DISP1, SPINT1, MIR19A, MORC2, HGFAC, ZFYVE1, DTL, PSAT1, PIM2, TXNDC17, PID1, ATF2, AMPD2, NRG2, TPCN1, ADAM12, PCDH1, SLC25A26, CKLF, LCMT2, TRIM28,
TGM4, PYCR1, DIO1, FBXL5, NEIL1, TRIB3, INSM2, COL4A1, IL6ST, PRKG1, KDM1A, ADGRG1, IRX3, ZSCAN1, CER1, CAMK1, ITGB7, KIF2C, ROBO1, COL18A1, GALNT1, CXCL3, H2BC21, PPP2R5E, PDE5A,
HSD17B1, PTBP1, SEMA4B, PRKCQ, SKP1, SUMF2, SELENOW, CES2, PNPT1, GADD45G, NMS, TCF19, FUT8, ADAMTS9, LDB3, SMAD6, DDX5, NPPB, GPR35, HNRNPC, RAP1A, IFIT2, IL27RA, CD151, WARS1,
PIK3R3, SORCS3, JMJD6, USF2, ZNF224, RNASEH1, KIF4A, PKD1L3, THBS2, HADH, CASP2, ANGPTL4, GADD45B, RGS1, PDCD5, MZF1, ETV4, GCOM1, CDC37, ITM2C, LMX1B, PREX2, ADGRE1, FZD8, SND1,
PAQR3, RPS19, NUF2, DNM3, P2RY1, CREG1, PLCE1, VWCE, SAMD11, MAD2L2, PISD, XYLT2, SARS1, LUM, FZD5, PPIC, TRIO, GNA14, FHL1, HMGB1, ACAT2, FZD9, CPB2, NPRL2, FBXO17,
PIM1, SS18, RGS5, ST3GAL6, SOCS1, GPD1, RPTN, SGK1, AJAP1, PTPN9, ZKSCAN7, PRKAG2, XPC, CAND1, MAGEA3, SCGB3A1, IGSF11, ADO, IL12RB1, RHOD, SERPINB6, FUS, MANBA, TSG101, PACRG,
ITGA3, CUBN, HMGB2, FAM120A, DKK2, NYX, PENK, SLC25A6, SMAD5-AS1, SLCO2A1, RASD2, FZD6, GPC6, IRAK4, TWIST1, SUMF1, LDLRAD4, POLG, CDH3, BCL2L2, FZD2, IGHM, PMP22, TMEFF2, KCNG1,
ZAN, ASL, PPP3R1, RBX1, SCGB1D1, STOML2, PPARD, PDE3B, SOX4, CTAG2, VILL, NKX3-1, MIR93, CTRB2, ZNF365, LYPLA1, GNPTG, GSN, TPBG, PRSS58, ZBTB20, L1CAM, SCX, GCSH, PML,
NKX6-2, PDIA5, DNAJC19, SPTLC1, DSPP, E2F1, IRF1, WNT1, DRD1, PRC1, MAPK6, PDGFB, JUNB, LRRC25, ADAM15, GLIS2, TRAK1, ALOXE3, PDXK, HMGCL, CKMT1A, MUC20, CTRB1, IL33, PTF1A,
FOXO1, DACH1, ATG3, PCDH11Y, GREM2, DGAT1, CEMIP, SPTA1, CBX3, ADGRE5, ST14, CSNK2A2, DEFB106B, MIR22, PDE3A, CREBBP, CRCP, SMTN, RPSA, GNAO1, TNFRSF6B, MRC1, INF2, NOP53, RNF31,
PCDH11X, PSEN2, FLG, CR2, LST1, KEL, CYBA, DICER1, ZNF436, FAP, UBR5, BCL6B, RNF126, NUPR1, ENDOG, COX5A, JADE1, MYLK3, BMP5, VDAC3, DNPH1, OTP, IGF2BP1, MEF2C, MMP28,
ETHE1, AXL, SLC9A5, AGTR1, LRP4, XRCC3, PSMA3, CD46, UPRT, HOXA5, SERP1, SIGMAR1, MLC1, CYLD, SENP3, CAPZA1, CAD, SEMA6A, CKMT1B, GMDS, GIT2, CYSLTR2, ARHGEF1, LINC00207, H4C3,
H4C2, H4C1, H4C6, H4C5, H4C4, H4C12, H4C11, H4C9, H4C8, H4C15, H4C14, CYP3A7, TSPAN1, PPA1, H4C13, H4C16, SEC61A1, RBMXL1, CCDC34, GFER, RAET1E, RASSF2, SUCLG1, SEMA4A, FZD4,
GOLM1, COMP, SELPLG, GYPA, SACS, ITGAX, CD247, HIPK1, AK1, VAMP1, CDKN2B, MARVELD2, GLE1, EVL, MXD1, TSPAN8, COX4I1, WFDC2, EPB41L2, FOXO6, FOXD2, PROK1, PCSK5, NAB2, DNAI1,
DOK1, SAV1, RPL7, MSX2, SCG2, YY1, CKS1B, HDAC2, PLCG1, KLK10, EPB41L3, NGDN, PRKCE, TPR, MYEOV, SLC38A1, C1QTNF5, PEG10, ITGB1BP1, DCLRE1C, HLA-DPB1, CARD10, KCNN3, DGUOK, TGM1,
RPL11, AARS1, GRIN2A, TRPC5, MMP25, GAS1, GALNT2, GSDME, TRPC4, CREB3L4, TOR1A, NME1-NME2, EIF4E, SIRT1, DNAJC6, PDZD4, ETV1, MYO1A, GNPDA1, STX1A, MSRB2, OR10A4, BAD, TRAF1, PERP,
PTPN12, ZIC1, CLDN11, MAPK13, WWP2, ITPKB, SRM, MAP3K12, NDUFB8, TJP2, SLC67A1, GBA1, MCRIP2, ATP1A3, SLC9A2, CD109, EN1, PTPRN, PLAAT3, CD2, TCEA1, CCL4, SORBS2, MARK3, INSIG2,
TMEM245, RFX3, TOX4, TBK1, FFAR3, OR10T2, CRIM1, YBX3, IGHE, PLIN5, IGLV2-14, GPAM, GABARAP, KIF22, MED19, MMP10, KCNJ8, EXT1, RRM2B, MAGED2, FABP9, PITX1, GYPE, ITCH, SIGIRR,
ELOVL2, PSMC6, PROCR, EPB41L1, INSL5, ZMYND10, CD177, HDAC10, PPP2R1B, RPL13A, ST6GALNAC2, CD160, RCOR1, MYL9, SPRY4, LAMB3, CLIC4, CCN4, TECR, PDHB, NCK1, MBTPS1, AADAT, MRPL39, CCNE2,
CSK, RARB, PCBP1, SLC1A3, MCL1, SCN2A, RGS4, PTGES2, PRDX4, FAU, FCRL3, JUND, BMP8B, TLE1, CEBPE, RGS2, DGAT2L6, OPCML, TXN2, DHRS4, NPY2R, UVRAG, MAP3K11, NSMF, H1-5,
THBS1, IL26, BPI, PVALB, GYPC, PHLPP1, BACE2, APOE, CREM, SHF, ADCY6, HLA-DRB4, PTPN22, OXTR, PARVA, MUC15, SLC28A2, SDF4, SUMO1, VNN2, CKB, LEF1, RNMT, BMAL2, RHOQ,
GDF11, TCF3, SHANK1, DBI, AGAP2, SYK, TSKU, PMP2, ANGPT1, CRKL, DVL3, CFL1, CYP24A1, BOLL, PRKACB, BTD, PCBP2, GSTT2, STYK1, FLNA, GMNN, NRDC, LY6E, ING2, ADGRE2,
MX1, STK38, CNOT8, USF1, ACVR1B, TPP2, IFIT1, EIF2AK2, SOCS6, IL4R, KLF17, HDAC3, AKAP17A, SLC30A5, IL11, GSTT2B, NLRP12, HMGA1, GCDH, FUCA2, NIT1, TACC1, COL1A2, KLRK1, RXRA,
PRKN, SCAI, DUSP1, CHRM5, LRIG1, CD2AP, MAP2K1, CALU

Set: stomach
A dilatation of the alimentary canal of a vertebrate communicating anteriorly with the esophagus and posteriorly with the duodenum. (BRENDA Tissue and Enzyme Source Ontology, BTO_0001307)
